# positive regulation of memory T cell differentiation

Organism: Canis lupus familiaris
Source: Gene Ontology annotations
Aspect: biological process
Evidence codes: IEA electronic annotation

Any process that activates or increases the frequency, rate or extent of memory T cell differentiation.

Genes annotated directly (2):
- IL23A (interleukin 23 subunit alpha): involved in, IEA
- PCK1 (phosphoenolpyruvate carboxykinase 1): involved in, IEA

Identifier: GO:0043382
Synonyms: positive regulation of memory T lymphocyte differentiation; positive regulation of memory T-cell differentiation; positive regulation of memory T-lymphocyte differentiation; up regulation of memory T cell differentiation; up-regulation of memory T cell differentiation; upregulation of memory T cell differentiation
Parent terms: is a positive regulation of immune effector process; is a regulation of memory T cell differentiation; is a positive regulation of T cell differentiation; is a positive regulation of immune response
Regulates: positively regulates memory T cell differentiation
